# MRE 3008F20

Organism: Homo sapiens
Source: Probes & Drugs

Targets (4):
- ADORA1 (adenosine A1 receptor): antagonist; biochemical pActivity 5.95; cellular pActivity 5.94
- ADORA2A (adenosine A2a receptor): antagonist; biochemical pActivity 6.8; cellular pActivity 6.85
- ADORA2B (adenosine A2b receptor): antagonist; biochemical pActivity 5.75; cellular pActivity 5.68
- ADORA3 (adenosine A3 receptor): agonist, antagonist; biochemical pActivity 9.1; cellular pActivity 8.35
